Organism: Homo sapiens
Source: Harmonizome dataset GO Biological Process Annotations 2015
Set type: biological process

Genes (7):
LILRB1, TYROBP, TNFSF11, SIGLEC15, GPR68, ATP6AP1, LTF

Gene set: regulation of osteoclast development
Any process that modulates the frequency, rate or extent of osteoclast development. (Gene Ontology, GO_2001204)
Link: http://amigo.geneontology.org/amigo/term/GO:2001204
